Organism: Homo sapiens
Source: Enrichr library Rummagene transcription factors
Set type: gene sets mined from supplementary tables of open-access papers
Resource: https://rummagene.com/

Genes (43):
ABCB7, ACSS3, ADD3, BCAS3, CPTP, CTSH, CYC1, DERL1, EEF1A1, EEF1A1P5, EIF4EBP1, ERBB4, GNL3, GTF2F2, KBTBD7, KLF9, LANCL1, METRN, MLST8, NEDD4L, NETO2, NUDT9, OPN3, PDE8A, PDXDC1,
PDXDC2P, PER3, PITX1, SAMD8, SBNO2, SCARA3, SGMS2, SPATS2L, TBX2, TFPI, TUSC3, TYW3, WEE1, ZC3H13, ZNF267, ZNF7, ZNF836, ZNF841

Gene list: PMC10337103-13046 2023 2747 MOESM1 ESM.pdf-11-ENSG00000104221 BRF2
Study: PMC10337103
